# regulation of striated muscle cell differentiation

Organism: Homo sapiens
Source: Gene Ontology annotations
Aspect: biological process
Evidence codes: ISS sequence or structural similarity

Any process that modulates the frequency, rate or extent of striated muscle cell differentiation.

Genes annotated directly (1):
- HDAC9 (histone deacetylase 9): involved in, ISS

Further genes annotated to more specific terms (82):
ACTN3 AKAP6 ARRB2 ATP11A BDNF BHLHA15 BHLHE41 BMP10 BMP2 BMP4 CAV3 CCN3 CEACAM5 CTDP1 CYP26B1 DKK1 DLL1 DMPK EDN1 EFNB2 FBXO22 FOXP1 FRS2 FZD7 G6PD
GSK3A GSK3B HDAC4 HDAC5 IGF1 KAT2A LMOD3 MAML1 MAPK14 MEF2C MESP1 MIR1-1 MIR133A1 MIR133B MIR199A1 MIR199B MIR19A MIR19B1 MIR200B MIR204 MIR206 MIR208A MIR222 MIR499A MIR590
MMP14 MYF5 MYF6 MYLK3 MYOCD MYOD1 MYOG NACA NKX2-5 NOTCH1 NRG1 PAK1 PIEZO1 PPARA PRKD1 PROX1 RBM24 RGS2 RGS4 RPL3L SHOX2 SIK1 SMAD4 SMYD1 SOX6
TBX1 TGFB1 TMEM119 TOMM70 WNT3A XBP1 YY1

Identifier: GO:0051153
Parent terms: is a regulation of muscle cell differentiation
Regulates: regulates striated muscle cell differentiation
Child terms with annotated genes: regulation of myotube differentiation (38); negative regulation of striated muscle cell differentiation (35); positive regulation of striated muscle cell differentiation (44); regulation of cardiac muscle cell differentiation (22)
